principal sensory nucleus of trigeminal nerve development
Mus musculus, Gene Ontology annotations

The process whose specific outcome is the progression of the pontine nucleus over time, from its formation to the mature structure.

Identifier: GO:0021740
Parent terms: is a trigeminal sensory nucleus development
Aspect: biological process
Evidence codes: IMP mutant phenotype

Genes annotated directly (3):
- Nfib (nuclear factor I/B): involved in, IMP PMID:19107796
- Large1 (LARGE xylosyl- and glucuronyltransferase 1): acts upstream of or within, IMP PMID:16819976; IMP PMID:16956587
- Kirrel3 (kirre like nephrin family adhesion molecule 3): acts upstream of or within, IMP (results in development of pontine nucleus) PMID:21241806
